# MP:0001344 blepharoptosis

Organism: Mus musculus
Source: Enrichr library MGI Mammalian Phenotype 2017
Set type: genes associated with a phenotype

Genes (17):
Acta1, Artn, Atxn7, Dbh, Ddc, Dst, Efemp2, Egr3, Foxc2, Gfra2, Gfra3, Kat2a, Ndufs4, Neb, Nrtn, Ntrk1, Stambp
